Organism: Homo sapiens
Source: Harmonizome dataset GO Biological Process Annotations 2025
Set type: biological process
Association: gene-biological process associations from curated gene annotations
Measurement: association by literature curation

Genes (13):
GSK3A, GNAO1, DRD5, SULT1A3, RGS9BP, ABL1, PRKN, TGM2, GNB5, ARRB2, DRD1, LRRK2, GSK3B

Gene set: cellular response to dopamine
Any process that results in a change in state or activity of a cell (in terms of movement, secretion, enzyme production, gene expression, etc.) as a result of a dopamine stimulus. (Gene Ontology, GO_1903351)
Link: http://amigo.geneontology.org/amigo/term/GO:1903351
